Organism: Canis lupus familiaris
Source: Gene Ontology annotations
Aspect: biological process
Evidence codes: IBA biological aspect of ancestor; IEA electronic annotation

Genes annotated directly: involved in, IBA; IEA (5):
SMAD2 SMAD4 SMAD5 SMAD6 SMAD7

Genes annotated directly: involved in, IEA (9):
- CITED1 (Cbp/p300 interacting transactivator with Glu/Asp rich carboxy-terminal domain 1)
- SMAD1 (SMAD family member 1)
- SMAD3 (SMAD family member 3)
- FOS (Fos proto-oncogene, AP-1 transcription factor subunit)
- JUN (Jun proto-oncogene, AP-1 transcription factor subunit)
- SMAD9 (SMAD family member 9)
- HIPK2 (homeodomain interacting protein kinase 2)
- ZMIZ1 (zinc finger MIZ-type containing 1)
- WWTR1 (WW domain containing transcription regulator 1)

GO term: SMAD protein signal transduction
An intracellular signaling cassette that starts with the activation of a SMAD protein, leading to the formation of a complex with co-SMADs, which translocates to the nucleus and regulates transcription of specific target genes.
Identifier: GO:0060395
Parent terms: is a intracellular signaling cassette; part of cell surface receptor protein serine/threonine kinase signaling pathway
